Relations of Homo sapiens CTSS in curated interaction databases, through Pathway Commons

CTSS interacts with ACTN1 (BioGRID) [PMID 34709727]; ACTN4 (BioGRID) [PMID 34709727]; AIF1L (BioGRID) [PMID 34709727]; AKR1C2 (BioGRID) [PMID 35831314]; ALDH7A1 (BioGRID) [PMID 35831314]; ANXA2 (BioGRID) [PMID 21963895]; ARL1 (BioGRID) [PMID 34709727]; ARPC3 (BioGRID) [PMID 34709727]; B4GAT1 (BioGRID) [PMID 34709727]; BAG2 (BioGRID) [PMID 34709727]; BAG5 (BioGRID) [PMID 34709727]; BGLAP (HPRD) [PMID 9076588]; BRCA1 (BioGRID) [PMID 30006610]; CALM1 (BioGRID) [PMID 34709727]; CALM2 (BioGRID) [PMID 34709727]; CALM3 (BioGRID) [PMID 34709727]; CALR (BioGRID) [PMID 34709727]; CALU (BioGRID) [PMID 34709727]; CHID1 (BioGRID) [PMID 34709727]; CKAP4 (BioGRID) [PMID 34709727]; CLDN3 (IntAct/DIP) [PMID 25086747]; CLGN (BioGRID) [PMID 34709727]; CNPY2 (BioGRID) [PMID 34709727]; CNPY3 (BioGRID) [PMID 34709727]; COL14A1 (BioGRID) [PMID 34709727].
CTSS interacts with COLGALT1 (BioGRID) [PMID 34709727]; COQ8A (BioGRID) [PMID 34709727]; CPD (BioGRID) [PMID 34709727]; CRELD2 (BioGRID) [PMID 34709727]; CST3 (HPRD) [PMID 7890620]; CST5 (BioGRID/HPRD) [PMID 8083219]; CTSB (BioGRID) [PMID 34709727]; CTSZ (BioGRID) [PMID 34709727]; DDOST (BioGRID) [PMID 34709727]; DNAJB11 (BioGRID) [PMID 34709727]; DNAJB12 (BioGRID) [PMID 34709727]; DNAJC10 (BioGRID) [PMID 34709727]; DNAJC3 (BioGRID) [PMID 34709727]; DPM1 (BioGRID) [PMID 34709727]; EMC1 (BioGRID) [PMID 34709727]; ERLIN2 (BioGRID) [PMID 34709727]; ERO1A (BioGRID) [PMID 34709727]; ERP29 (BioGRID) [PMID 34709727]; ERP44 (BioGRID) [PMID 34709727]; FKBP10 (BioGRID) [PMID 34709727]; FKBP1A (BioGRID) [PMID 35831314]; GANAB (BioGRID) [PMID 34709727]; GOT2 (BioGRID) [PMID 35831314]; GXYLT1 (BioGRID) [PMID 34709727]; HAGH (BioGRID) [PMID 34709727].
CTSS interacts with HLA-A (BioGRID) [PMID 34709727]; HSD17B12 (BioGRID) [PMID 34709727]; HSP90B1 (BioGRID) [PMID 34709727]; HYOU1 (BioGRID) [PMID 34709727]; IKBIP (BioGRID) [PMID 34709727]; IPO4 (BioGRID) [PMID 34709727]; IRF2 (IntAct/BioGRID) [PMID 28514442, 33961781]; KARS1 (BioGRID) [PMID 34709727]; KNG1 (HPRD) [PMID 8706894]; KRI1 (BioGRID) [PMID 34709727]; LMAN1 (BioGRID) [PMID 34709727]; LRPAP1 (BioGRID) [PMID 34709727]; MANF (BioGRID) [PMID 34709727]; MDH1 (BioGRID) [PMID 35831314]; MESD (BioGRID) [PMID 34709727]; MIA3 (BioGRID) [PMID 34709727]; MICOS13 (BioGRID) [PMID 34709727]; MINPP1 (BioGRID) [PMID 34709727]; MLF2 (BioGRID) [PMID 34709727]; MMS19 (BioGRID) [PMID 34709727]; MOGS (BioGRID) [PMID 34709727]; MRTO4 (BioGRID) [PMID 34709727]; MT1X (BioGRID) [PMID 35831314]; MYDGF (BioGRID) [PMID 34709727]; MYO18A (BioGRID) [PMID 34709727].
CTSS interacts with MYO1B (BioGRID) [PMID 34709727]; MYO1C (BioGRID) [PMID 34709727]; MYO1D (BioGRID) [PMID 34709727]; MYO6 (BioGRID) [PMID 34709727]; NAMPT (BioGRID) [PMID 34709727]; NIT2 (BioGRID) [PMID 35831314]; NOC2L (BioGRID) [PMID 34709727]; NOMO3 (BioGRID) [PMID 34709727]; NUCB2 (BioGRID) [PMID 34709727]; NUP188 (BioGRID) [PMID 34709727]; NUP210 (BioGRID) [PMID 34709727]; OCLN (IntAct/DIP) [PMID 25086747]; OS9 (BioGRID) [PMID 34709727]; P4HA1 (BioGRID) [PMID 34709727]; PDIA3 (BioGRID) [PMID 34709727]; PDIA4 (BioGRID) [PMID 34709727]; PFKL (BioGRID) [PMID 34709727]; PFKP (BioGRID) [PMID 34709727]; PHB1 (BioGRID) [PMID 34709727]; PIGS (BioGRID) [PMID 34709727]; PLCG1 (HPRD) [PMID 9164868]; PLD3 (BioGRID) [PMID 34709727]; PLOD1 (BioGRID) [PMID 34709727]; PLOD3 (BioGRID) [PMID 34709727]; POFUT1 (BioGRID) [PMID 34709727].
CTSS interacts with POGLUT3 (BioGRID) [PMID 34709727]; PON2 (BioGRID) [PMID 34709727]; PRDX4 (BioGRID) [PMID 34709727]; PRKDC (BioGRID) [PMID 34709727]; QARS1 (BioGRID) [PMID 34709727]; RALY (BioGRID) [PMID 34709727]; RBM11 (BioGRID) [PMID 34709727]; RCN1 (BioGRID) [PMID 34709727]; RNF5 (BioGRID) [PMID 34709727]; RPF2 (BioGRID) [PMID 34709727]; RPN1 (BioGRID) [PMID 34709727]; RPN2 (BioGRID) [PMID 34709727]; SDF2 (BioGRID) [PMID 34709727]; SDF2L1 (BioGRID) [PMID 34709727]; SEC16A (BioGRID) [PMID 34709727]; SEC61A1 (BioGRID) [PMID 34709727]; SEL1L (BioGRID) [PMID 34709727]; SELENOF (BioGRID) [PMID 34709727]; SERPINB3 (BioGRID/HPRD) [PMID 9548757]; SERPINB4 (HPRD) [PMID 10852705]; SERPINH1 (BioGRID) [PMID 34709727]; SLC25A11 (BioGRID) [PMID 34709727]; SLC25A13 (BioGRID) [PMID 34709727]; SLPI (HPRD) [PMID 11435427]; SOD2 (BioGRID) [PMID 35831314].
CTSS interacts with SPTAN1 (BioGRID) [PMID 34709727]; SRPRB (BioGRID) [PMID 34709727]; STT3A (BioGRID) [PMID 34709727]; STT3B (BioGRID) [PMID 34709727]; SUN1 (BioGRID) [PMID 34709727]; TMED10 (BioGRID) [PMID 34709727]; TMTC3 (BioGRID) [PMID 34709727]; TOMM22 (BioGRID) [PMID 34709727]; TOR1AIP1 (BioGRID) [PMID 34709727]; TP53 (BioGRID) [PMID 34709727]; TPM4 (BioGRID) [PMID 34709727]; TTC17 (BioGRID) [PMID 34709727]; TUBG1 (BioGRID) [PMID 34709727]; TWF1 (BioGRID) [PMID 34709727]; TXNDC12 (BioGRID) [PMID 34709727]; UBR4 (BioGRID) [PMID 34709727]; UGGT1 (BioGRID) [PMID 34709727]; UGGT2 (BioGRID) [PMID 34709727]; WDR1 (BioGRID) [PMID 34709727]; XPO5 (BioGRID) [PMID 34709727]; XPOT (BioGRID) [PMID 34709727]; YARS1 (BioGRID) [PMID 34709727]; YTHDF3 (BioGRID) [PMID 34709727].